Organism: Drosophila melanogaster
Source: Gene Ontology annotations
Aspect: biological process
Evidence codes: IMP mutant phenotype

Genes annotated directly (1):
- ssh (slingshot): involved in, IMP PMID:11832213; IMP PMID:15572110

GO term: protein dephosphorylation
The process of removing one or more phosphoric residues from a protein.
Identifier: GO:0006470
Synonyms: protein amino acid dephosphorylation
Parent terms: is a dephosphorylation; is a protein modification process
